Organism: Homo sapiens
Source: miEAA, GO Annotations indirect mature

microRNAs (27):
hsa-miR-1283, hsa-miR-1305, hsa-miR-148b-3p, hsa-miR-186-3p, hsa-miR-1915-5p, hsa-miR-2115-5p, hsa-miR-216b-5p, hsa-miR-335-3p, hsa-miR-335-5p, hsa-miR-3671, hsa-miR-3977, hsa-miR-4421, hsa-miR-4705, hsa-miR-4762-5p, hsa-miR-502-5p, hsa-miR-511-5p, hsa-miR-516a-3p, hsa-miR-516b-3p, hsa-miR-5699-3p, hsa-miR-607, hsa-miR-6748-3p, hsa-miR-6826-5p, hsa-miR-6830-3p, hsa-miR-6841-3p, hsa-miR-7152-5p,
hsa-miR-7162-5p, hsa-miR-7705

microRNA set: tear secretion (GO:0070075)
